# tryptophan 5-monooxygenase activity

Organism: Danio rerio
Source: Gene Ontology annotations
Aspect: molecular function
Evidence codes: IBA biological aspect of ancestor; IDA direct assay; IEA electronic annotation

Catalysis of the reaction: L-tryptophan + tetrahydrobiopterin + O2 = 5-hydroxy-L-tryptophan + 4-alpha-hydroxytetrahydrobiopterin + H2O.

Genes annotated directly (2):
- th2 (tyrosine hydroxylase 2): enables, IDA PMID:23754283; IBA
- tph2 (tryptophan hydroxylase 2 (tryptophan 5-monooxygenase)): enables, IEA; IBA

Identifier: GO:0004510
Synonyms: L-tryptophan hydroxylase activity
Parent terms: is a oxidoreductase activity, acting on paired donors, with incorporation or reduction of molecular oxygen, reduced pteridine as one donor, and incorporation of one atom of oxygen
